# cell shape: abnormal (boric acid)

Organism: Saccharomyces cerevisiae S288C
Source: Saccharomyces Genome Database phenotype annotations

Genes whose perturbation gives this phenotype (2):
- HOG1 (mitogen-activated protein kinase HOG1): conditional, classical genetics, elongated cell morphology PMID:22902726
- PBS2 (mitogen-activated protein kinase kinase PBS2): conditional, classical genetics, elongated cell morphology PMID:22902726

Parent terms: is a cell shape: abnormal
